# lactose synthase activity

Organism: Canis lupus familiaris
Source: Gene Ontology annotations
Aspect: molecular function
Evidence codes: IEA electronic annotation

Catalysis of the reaction: UDP-galactose + D-glucose = UDP + lactose.

Genes annotated directly (1):
- LALBA (lactalbumin alpha): enables, IEA

Identifier: GO:0004461
Parent terms: is a UDP-galactosyltransferase activity
